Gene set: HOXC5 human tf ARCHS4 coexpression
Species: Homo sapiens
Database: Enrichr library ARCHS4 TFs Coexp
Set type: genes whose expression correlates most with the named gene across public RNA-seq samples
Resource: http://amp.pharm.mssm.edu/archs4

Genes (299):
SZRD1, ANKRD13B, TEAD1, LRFN4, EIF4G1, RCC1L, ZNF664, LMNB2, TEAD4, INTS1, TICRR, GBF1, SLC25A39P1, ZNF367, MYO1C, CDK16, APOL5, YBX1, UBA1, KDELR2, MRPS2, HOXB3, RP11-452J6.2, DVL3, U2AF2,
MYO19, HNRNPA1P5, CHTF18, LZTS2, SYDE1, GOLGA8VP, ADAMTSL1, HS3ST6, CDC42BPB, RABL6, TRAF7, ANKRD52, PYDC1, RNPEP, INPPL1, PIEZO1, HDLBP, CAPN15, EIF3B, PABPC4, SENP3, CCND1, TMEM250, WDR3, NDOR1,
HOXC11, C18orf63, SAPCD2, SPDEF, ERF, NELFB, RPLP0, DVL1, KIF7, UBE3C, SCYL1, UBAP2L, HNRNPAB, MARVELD1, PRPF19, NME2, ZNF768, HNRNPL, TAS2R13, RP11-231P20.5, HOXC4, FKBP4, HOXC8, CRTAP, PES1,
DMPK, PTGES2, KLHL17, CARM1, CSNK1E, SCML2P1, PLOD3, PHLDA2, RAC3, PCNX3, PIP5K1A, RPL12P44, PLCG1, RHBDF1, HOXD4, SMTN, AKT1S1, B4GALT2, PRR22, TAOK2, PSMD3, HOXA3, DHX9P1, RP11-686D22.3, ERGIC1,
TBX2, ATN1, GANAB, AKT1, ILF3, PHB2, CAPNS1, IPO7, HOXB8, BRD2, SCAF1, RP11-225N10.3, ZBTB12, RECQL4, FKBP10, ZNF703, SLC25A10, HMGB3P20, SRRT, FUS, ECI1, AC016894.1, FBXL19, IPO4, PCOLCE,
MXRA8, SLC1A5, CTC-436P18.5, AC009336.19, VARS1, FGFRL1, MRPL12, RARG, INCA1, HDGF, UBE2M, ENTR1, HOXC13, PFN1P3, TRMT61A, SPO11, PPP1R14B, CDKN2A, RP11-486G15.1, TWIST1, EEF1D, RAD23B, PDCD6IP, PKM, ZMYND19,
PTMS, OR2L13, GAL3ST2, PTPRU, ZNF598, AL589743.1, RPL8, MYOF, HMG20B, PABPC1P3, RP3-468K18.6, NUP205, TNFRSF12A, RPUSD1, GCN1, SAMD11, CDC25B, PTBP1, RP11-1166P10.1, TLX3, PTK7, SLC22A5, FOXM1, KAZALD1, RPL7A,
ADAM15, PRPF8, CEP170B, ARHGDIA, RTN4RL2, SCRIB, THOP1, NACC1, NSUN2, RP3-336K20__B.2, DNAJC19P5, SF3A2, HOXC9, KHSRP, YKT6, DYNC2I2, MBD3, RAD17P1, SSH3, STUB1, PRRC2A, ATAD3A, FANCA, KLC2, TBX3,
HOXA2, HNRNPUP1, MAZ, H2AX, UBE2S, SUPT5H, CIZ1, PYCR1, DCAF6, SPATA20, TRIP6, EMD, HOXC10, IRAK1, VASN, MYBBP1A, PRCC, JPT2, HOXB5, RPS2, CBX8, TBX1, SNAPC4, FTLP14, TFAP2A,
PSMD2, FASN, VANGL1, BOP1, MEN1, C11orf65, TESK1, HNRNPUL1, DHRS4, KPNB1, YAP1, FASTK, SRM, EEF2, MC1R, SLC2A4RG, CCDC85C, NHERF2, LAMC1, DDX54, CTD-3145H4.1, RP11-467H10.1, RPL4, AP1S1, HOXD11,
HOXB9, STC2, CLEC3A, DUS1L, RAB1B, PRELID1, SLC7A1, POLE, LMNA, HSPA2, RAD51AP2, ACTN4, MAST2, STRN4, LINC02572, MTA1, RFNG, ZNF541, RGS13, SLC4A2, NOLC1, HOXD3, GTF3C1, TRIM28, RP11-5A19.5,
RP11-23J9.6, NOC2L, NT5DC2, TBC1D9B, DLX5, PIK3C2G, SCARF2, POLDIP2, SSRP1, CENPB, SPR, SYCP1, TGFBR3L, NDUFB10, AC090498.1, NF1P7, HOXD8, PLXNA1, PCNPP3, FAM86HP, CLUH, PPP5C, MTFR1, HOXB6
